GO term: GTP cyclohydrolase I activity
Species: Macaca mulatta
Database: Gene Ontology annotations
Description: Catalysis of the reaction: GTP + H2O = 7,8-dihydroneopterin 3'-triphosphate + formate + H+.
Identifier: GO:0003934
Parent terms: is a GTP cyclohydrolase activity
Aspect: molecular function
Evidence codes: IBA biological aspect of ancestor; IEA electronic annotation

Genes annotated directly (1):
- GCH1 (GTP cyclohydrolase 1): enables, IBA; IEA
